Organism: Macaca mulatta
Source: Gene Ontology annotations
Aspect: biological process
Evidence codes: IEA electronic annotation

Genes annotated directly (2):
- UCP1 (uncoupling protein 1): involved in, IEA
- ACOT11 (acyl-CoA thioesterase 11): involved in, IEA

Further genes annotated to more specific terms (77):
- MICB (MHC class I polypeptide-related sequence B)
- LOC720054 (heat shock 70 kDa protein 1A)
- IGF1 (insulin like growth factor 1)
- TRPV4 (transient receptor potential cation channel subfamily V member 4)
- DNAJA4 (DnaJ heat shock protein family (Hsp40) member A4)
- HIKESHI (heat shock protein nuclear import factor hikeshi)
- MIC1 (MIC class I antigen)
- SCN10A (sodium voltage-gated channel alpha subunit 10)
- MMP24 (matrix metallopeptidase 24)
- HSPD1 (heat shock protein family D (Hsp60) member 1)
- HSBP1 (heat shock factor binding protein 1)
- CRYAA (crystallin alpha A)
- HSPA14 (heat shock protein family A (Hsp70) member 14)
- DHX36 (DEAH-box helicase 36)
- NMI (N-myc and STAT interactor)
- IL1A (interleukin 1 alpha)
- SLC25A27 (solute carrier family 25 member 27)
- EIF2AK3 (eukaryotic translation initiation factor 2 alpha kinase 3)
- LOC709412 (heat shock cognate 71 kDa protein-like)
- SAXO1 (stabilizer of axonemal microtubules 1)
- DNAJC3 (DnaJ heat shock protein family (Hsp40) member C3)
- APPL2 (adaptor protein, phosphotyrosine interacting with PH domain and leucine zipper 2)
- GRIK2 (glutamate ionotropic receptor kainate type subunit 2)
- SCN11A (sodium voltage-gated channel alpha subunit 11)
- DNAJB1 (DnaJ heat shock protein family (Hsp40) member B1)
- HSPB1 (heat shock protein family B (small) member 1)
- HSPA13 (heat shock protein family A (Hsp70) member 13)
- HSP90AA1 (heat shock protein 90 alpha family class A member 1)
- CHRNA7 (cholinergic receptor nicotinic alpha 7 subunit)
- TPR (translocated promoter region, nuclear basket protein)
- RBBP7 (RB binding protein 7, chromatin remodeling factor)
- CKM (creatine kinase, M-type)
- EIF2B5 (eukaryotic translation initiation factor 2B subunit epsilon)
- HSBP1L1 (heat shock factor binding protein 1 like 1)
- DNAJA1 (DnaJ heat shock protein family (Hsp40) member A1)
- GCLC (glutamate-cysteine ligase catalytic subunit)
- SCN9A (sodium voltage-gated channel alpha subunit 9)
- TRPV1 (transient receptor potential cation channel subfamily V member 1)
- CLPB (ClpB family mitochondrial disaggregase)
- DNAJA3 (DnaJ heat shock protein family (Hsp40) member A3)
- ANO1 (anoctamin 1)
- FGF1 (fibroblast growth factor 1)
- SLU7 (SLU7 homolog, splicing factor)
- UCP3 (uncoupling protein 3)
- DAZAP1 (DAZ associated protein 1)
- HSPA8 (heat shock protein family A (Hsp70) member 8)
- PRKACA (protein kinase cAMP-activated catalytic subunit alpha)
- DNAJA2 (DnaJ heat shock protein family (Hsp40) member A2)
- CRNN (cornulin)
- CRYAB (crystallin alpha B)
- NUP160 (nucleoporin 160)
- HSP90AB1 (heat shock protein 90 alpha family class B member 1)
- EIF2AK4 (eukaryotic translation initiation factor 2 alpha kinase 4)
- NOS1 (nitric oxide synthase 1)
- IER5 (immediate early response 5)
- TRPA1 (transient receptor potential cation channel subfamily A member 1)
- TCIM (transcriptional and immune response regulator)
- RNF34 (ring finger protein 34)
- MTOR (mechanistic target of rapamycin kinase)
- HSF1 (heat shock transcription factor 1)
- UCP2 (uncoupling protein 2)
- YWHAE (tyrosine 3-monooxygenase/tryptophan 5-monooxygenase activation protein epsilon)
- HMOX1 (heme oxygenase 1)
- HSPB6 (heat shock protein family B (small) member 6)
- ZNF516 (zinc finger protein 516)
- PSIP1 (PC4 and SFRS1 interacting protein 1)
- HSPA1L (heat shock protein family A (Hsp70) member 1 like)
- VCP (valosin containing protein)
- AKT1 (AKT serine/threonine kinase 1)
- HSPB2 (heat shock protein family B (small) member 2)
- HSPA2 (heat shock protein family A (Hsp70) member 2)
- HTRA2 (HtrA serine peptidase 2)
- SOD1 (superoxide dismutase 1)
- SCRN3 (secernin 3)
- CIRBP (cold inducible RNA binding protein)
- BAG3 (BAG cochaperone 3)
- EPHB1 (EPH receptor B1)

GO term: response to temperature stimulus
Any process that results in a change in state or activity of a cell or an organism (in terms of movement, secretion, enzyme production, gene expression, etc.) as a result of a temperature stimulus.
Identifier: GO:0009266
Synonyms: response to thermal stimulus
Parent terms: is a response to abiotic stimulus
Child terms with annotated genes: response to heat (56); response to cold (19); detection of temperature stimulus (9); thermosensory behavior (1)
